# NCAPG2 (non-SMC condensin II complex subunit G2)

Organism: Homo sapiens
Source: TransmiR v3, ChIP-seq

Level 1: binding at a predicted promoter (19):
hsa-mir-10396a, hsa-mir-1244-1, hsa-mir-1258, hsa-mir-1913, hsa-mir-3168, hsa-mir-3648-2, hsa-mir-3664, hsa-mir-4267, hsa-mir-4429, hsa-mir-4505, hsa-mir-4686, hsa-mir-4729, hsa-mir-5093, hsa-mir-548c, hsa-mir-6730, hsa-mir-6753, hsa-mir-6809, hsa-mir-6813, hsa-mir-92b

Level 2: binding at a promoter supported by high-throughput data (1):
- hsa-mir-4485
